hsa-miR-224-5p
Homo sapiens, Harmonizome dataset MiRTarBase microRNA Targets

Link: http://mirtarbase.mbc.nctu.edu.tw/php/detail.php?mirtid=MIRT000454
Set type: microRNA
Association: target gene-microRNA associations from low-throughput or high-throughput microRNA targeting studies
Measurement: association by data aggregation

Genes (17):
CDC42 KLK10 API5 NCOA6 NIT1 EDNRA CXCR4 PEBP1 CD40 AP2M1 FOSB SMAD4 ADNP2 RAB9B ARSB PDGFRB EYA4
